Angiogenesis/myeloma cell growth (AMCG)
Therapeutic Target Database, successful target



Drugs by highest clinical status
Approved: Pomalidomide (modulator)
